Behcet's disease
Saccharomyces cerevisiae S288C, Alliance of Genome Resources disease annotations

An autoimmune disease that is characterized by mucocutaneous manifestations, including recurrent oral and genital ulcerations, ocular manifestations, especially chronic relapsing uveitis, and systemic vasculitis involving arteries and veins of all sizes.

Identifier: DOID:13241
Synonyms: Adamantiades-Behcet disease; Adamantiades-Behcet Diseases; BD; Behcet's Syndrome; Behcet disease; Behcet Syndrome
Parent terms: is a autoimmune disease of cardiovascular system; is a anterior uveitis; is a mouth disease; is a primary immunodeficiency disease; is a vasculitis; is a Hereditary Autoinflammatory Diseases; is a vascular skin disease
Evidence codes: IEA electronic annotation

Associated genes (10):
- CTA1 (catalase A): marker via orthology, IEA based on CAT (Hsa)
- CTT1 (catalase T): marker via orthology, IEA based on CAT (Hsa)
- ECM14 (putative metallocarboxypeptidase): marker via orthology, IEA based on CPB2 (Hsa)
- HMX1 (Hmx1p): marker via orthology, IEA based on HMOX1 (Hsa)
- PTP1 (tyrosine protein phosphatase PTP1): implicated via orthology, IEA based on PTPN22 (Hsa)
- SMF1 (divalent metal ion transporter SMF1): implicated via orthology, IEA based on SLC11A1 (Hsa)
- SMF2 (divalent metal ion transporter SMF2): implicated via orthology, IEA based on SLC11A1 (Hsa)
- SMF3 (putative divalent metal ion transporter SMF3): implicated via orthology, IEA based on SLC11A1 (Hsa)
- SOD1 (superoxide dismutase SOD1): marker via orthology, IEA based on SOD1 (Hsa)
- STE6 (ATP-binding cassette a-factor transporter STE6): implicated via orthology, IEA based on ABCB1 (Hsa)
